Transcription factor: SERTAD1 (SERTA domain containing 1)
Species: Homo sapiens
Database: TFLink, small- and large-scale evidence

Targets (1):
- SET (SET nuclear proto-oncogene)
